negative regulation of phosphatidylinositol 3-kinase signaling (GO:0014067)
Mus musculus, miEAA, GO Annotations indirect mature

microRNAs (39):
mmu-miR-130a-3p, mmu-miR-145a-5p, mmu-miR-10b-5p, mmu-miR-3082-5p, mmu-miR-298-5p, mmu-miR-340-5p, mmu-miR-706, mmu-miR-1264-3p, mmu-miR-130b-3p, mmu-miR-297a-5p, mmu-miR-132-3p, mmu-miR-665-3p, mmu-miR-301b-3p, mmu-miR-7a-5p, mmu-miR-10a-5p, mmu-miR-212-3p, mmu-miR-190a-5p, mmu-miR-5135, mmu-miR-673-3p, mmu-miR-742-3p, mmu-miR-338-3p, mmu-miR-7b-5p, mmu-miR-1894-5p, mmu-miR-149-5p, mmu-let-7b-5p,
mmu-miR-362-5p, mmu-miR-452-3p, mmu-miR-139-5p, mmu-miR-1a-3p, mmu-miR-709, mmu-miR-15a-5p, mmu-miR-301a-3p, mmu-miR-3075-5p, mmu-miR-3962, mmu-miR-181a-5p, mmu-miR-721, mmu-miR-34a-5p, mmu-miR-124-3p, mmu-miR-9-5p
